Disease: immunodeficiency 91
Species: Caenorhabditis elegans
Database: Alliance of Genome Resources disease annotations
Description: A primary immunodeficiency disease that is characterized by both immunodeficiency and recurrent infections, often to viruses or mycobacteria, as well as by hyperinflammation with systemic involvement and that has material basis in homozygous or compound heterozygous mutation in the ZNFX1 gene on chromosome 20q13.
Identifier: DOID:0061061
Synonyms: IMD91; immunodeficiency 91 and hyperinflammation
Parent terms: is a autosomal recessive disease; is a primary immunodeficiency disease
Evidence codes: IEA electronic annotation

Associated genes (1):
- znfx-1 (NFX1-type zinc finger-containing protein 1 homolog): implicated via orthology, IEA based on ZNFX1 (Hsa)
